PCDH20 (Homo sapiens): relations recorded in curated interaction databases

PCDH20 interacts with AGAP1 (IntAct/BioGRID) [PMID 28514442, 33961781]; ARF5 (BioGRID) [PMID 33961781]; ATF6 (IntAct/BioGRID) [PMID 28514442, 33961781]; ATP1B3 (BioGRID) [PMID 26186194]; B3GNT2 (BioGRID) [PMID 26186194]; B4GALNT1 (IntAct/BioGRID) [PMID 28514442, 33961781]; B4GALT5 (BioGRID) [PMID 33961781]; CBX6 (IntAct/BioGRID) [PMID 28514442, 33961781]; CCDC51 (IntAct/BioGRID) [PMID 28514442, 33961781]; CEACAM21 (IntAct/BioGRID) [PMID 26186194, 28514442, 33961781]; CELSR2 (IntAct/BioGRID) [PMID 28514442, 33961781]; CELSR3 (IntAct/BioGRID) [PMID 28514442, 33961781]; CHD8 (IntAct/BioGRID) [PMID 28514442]; CLSTN1 (IntAct/BioGRID) [PMID 28514442]; CMA1 (BioGRID) [PMID 33961781]; CNTNAP3B (IntAct/BioGRID) [PMID 28514442]; CTNNA2 (BioGRID) [PMID 33961781]; DCANP1 (BioGRID) [PMID 33961781]; DCDC2B (IntAct/BioGRID) [PMID 28514442]; DHFR2 (IntAct/BioGRID) [PMID 28514442, 33961781]; DKKL1 (IntAct/BioGRID) [PMID 28514442, 33961781]; EIF2AK3 (IntAct/BioGRID) [PMID 28514442, 33961781]; FCGR1A (IntAct/BioGRID) [PMID 28514442]; FLYWCH2 (BioGRID) [PMID 33961781]; GINM1 (BioGRID) [PMID 26186194].
PCDH20 interacts with GTF2F1 (IntAct/BioGRID) [PMID 28514442, 33961781]; HBD (BioGRID) [PMID 33961781]; HLA-B (BioGRID) [PMID 33961781]; HNF4A (BIND) [PMID 14988562]; ITGA6 (IntAct/BioGRID) [PMID 28514442]; ITGA7 (IntAct/BioGRID) [PMID 28514442, 33961781]; KDELR3 (IntAct/BioGRID) [PMID 28514442]; KLK11 (BioGRID) [PMID 26186194]; LAG3 (BioGRID) [PMID 33961781]; LTBP1 (IntAct/BioGRID) [PMID 28514442, 33961781]; MAP3K7 (IntAct/BioGRID) [PMID 28514442, 33961781]; MAP7 (IntAct/BioGRID) [PMID 28514442]; MAP7D3 (IntAct/BioGRID) [PMID 28514442, 33961781]; MGAT4C (IntAct/BioGRID) [PMID 28514442]; NMU (IntAct/BioGRID) [PMID 28514442, 33961781]; PCDH1 (BioGRID) [PMID 33961781]; PCDH17 (IntAct/BioGRID) [PMID 28514442, 33961781]; PCDH7 (IntAct/BioGRID) [PMID 28514442, 33961781]; PCDHGA11 (IntAct/BioGRID) [PMID 28514442]; PCDHGB1 (IntAct/BioGRID) [PMID 28514442, 33961781]; PON2 (BioGRID) [PMID 33961781]; POP4 (IntAct/BioGRID) [PMID 28514442, 33961781]; PPIAL4G (IntAct/BioGRID) [PMID 28514442, 33961781]; PRSS37 (IntAct/BioGRID) [PMID 28514442, 33961781]; PTPRD (IntAct/BioGRID) [PMID 28514442, 33961781].
PCDH20 interacts with PTPRU (BioGRID) [PMID 33961781]; RPL23 (IntAct/BioGRID) [PMID 28514442, 33961781]; RRM2 (IntAct/BioGRID) [PMID 26186194, 28514442, 33961781]; RYK (BioGRID) [PMID 21875946]; SIRT6 (IntAct/BioGRID) [PMID 28514442]; SPSB4 (BioGRID) [PMID 33961781]; SRC (BioGRID) [PMID 33961781]; SUPT7L (IntAct/BioGRID) [PMID 28514442, 33961781]; TAB1 (IntAct/BioGRID) [PMID 28514442]; TAF12 (BioGRID) [PMID 33961781]; TAF5L (IntAct/BioGRID) [PMID 28514442, 33961781]; TAF9B (IntAct/BioGRID) [PMID 28514442, 33961781]; TMEM132A (IntAct/BioGRID) [PMID 28514442, 33961781]; TRAPPC2 (IntAct/BioGRID) [PMID 28514442, 33961781]; TRAPPC2B (IntAct/BioGRID) [PMID 28514442, 33961781]; TUBB3 (IntAct/BioGRID) [PMID 28514442]; TUBB8 (BioGRID) [PMID 33961781]; UCN3 (BioGRID) [PMID 33961781]; VPS35 (IntAct) [PMID 24980502]; YEATS2 (BioGRID) [PMID 33961781]; ZNF518A (IntAct/BioGRID) [PMID 28514442]; ZNHIT6 (IntAct/BioGRID) [PMID 28514442].